# protein localization to synapse

Organism: Mus musculus
Source: Gene Ontology annotations
Aspect: biological process
Evidence codes: IBA biological aspect of ancestor; IDA direct assay; IEA electronic annotation; IGI genetic interaction; IMP mutant phenotype; ISO sequence orthology; ISS sequence or structural similarity

Any process in which a protein is transported to, and/or maintained at the synapse, the junction between a nerve fiber of one neuron and another neuron or muscle fiber or glial cell.

Genes annotated directly (17):
- Asic2 (acid-sensing ion channel 2): acts upstream of or within, IMP PMID:19571134
- Bsn (bassoon): involved in, IGI with Pclo (has input Ctbp1; part of presynapse to nucleus signaling pathway) PMID:25652077; IBA
- Cdk5 (cyclin dependent kinase 5): acts upstream of or within, IMP (occurs in brain) PMID:18054859
- Colq (collagen like tail subunit of asymmetric acetylcholinesterase): involved in, ISS; ISO
- Dag1 (dystroglycan 1): involved in, IMP PMID:11157973; IMP (has input Egflam; occurs in photoreceptor ribbon synapse) PMID:22553019
- Dlg4 (discs large MAGUK scaffold protein 4): acts upstream of or within, IDA PMID:15978582 | involved in, ISS; IBA; ISO; IEA
- Hspg2 (perlecan (heparan sulfate proteoglycan 2)): involved in, IMP PMID:11802174
- Lrrtm1 (leucine rich repeat transmembrane neuronal 1): acts upstream of or within, IMP PMID:19285470
- Mpp4 (membrane protein, palmitoylated 4 (MAGUK p55 subfamily member 4)): acts upstream of or within, IMP PMID:16520334
- Nlgn1 (neuroligin 1): involved in, IDA PMID:15620359; IDA (has input Syt11) PMID:22960622
- Nlgn2 (neuroligin 2): involved in, IDA PMID:15620359; IDA (has input Syt11) PMID:22960622
- Nphs1 (nephrosis 1, nephrin): involved in, IEA; ISO
- Nrxn1 (neurexin I): involved in, IDA PMID:12796785
- Nrxn3 (neurexin III): involved in, IEA
- Pclo (piccolo (presynaptic cytomatrix protein)): involved in, IGI with Bsn (has input Ctbp1; part of presynapse to nucleus signaling pathway) PMID:25652077; IBA
- Reln (reelin): involved in, IMP PMID:21664258; IMP (occurs in hippocampal neuron) PMID:21664258
- Shank1 (SH3 and multiple ankyrin repeat domains 1): involved in, IMP PMID:18272690

Genes annotated directly: involved in, IBA (6):
Dlg2 Dlg3 Stau2 Ric1 Dlg1 Stau1

Genes annotated directly: involved in, ISO (5):
Baiap2 Dlgap1 Sv2a Klc1 Homer1

Further genes annotated to more specific terms (58):
Adam22 C1ql2 C1ql3 Cacng2 Cacng3 Cacng7 Clstn1 Cnih3 Erbb2 Erbb4 Exoc4 Git1 Gnai1 Gphn Gpsm2 Grin1 Grin2a Grin2c Grip1 Grip2 Hspb1 Kif5a Kif5b Kif5c Lgi1
Lhfpl4 Lrrc7 Map1a Mapk10 Mapk8ip3 Mecp2 Mylk Neto1 Neto2 Nptx1 Nptx2 Nptxr Nrxn2 Nsg1 Olfm2 Rab11a Rab27b Rab8a Rapsn Sacm1l Scrib Slitrk3 Snap23 Snap47 Stx3
Stx4a Vamp2 Vamp4 Vps35 Vwc2 Zdhhc12 Zdhhc15 Zdhhc2

Identifier: GO:0035418
Synonyms: protein localisation to synapse
Parent terms: is a protein localization to cell junction
Child terms with annotated genes: protein localization to postsynapse (52); gephyrin clustering involved in postsynaptic density assembly (6); protein localization to presynapse (10)
